Organism: Homo sapiens
Source: Enrichr library PhenGenI Association 2021
Set type: genes mapped to variants associated with a trait
Resource: https://www.ncbi.nlm.nih.gov/gap/phegeni

Genes (11):
BTF3P14 CCDC86 CICP17 DCTD HLA-DPB1 HMGN2P27 MIR1305 MS4A10 POM121L12 SEMA6A WSCD1

Set: Granulomatosis With Polyangiitis
